# congenital nonspherocytic hemolytic anemia 9

Organism: Drosophila melanogaster
Source: Alliance of Genome Resources disease annotations
Evidence codes: IEA electronic annotation

A congenital nonspherocytic hemolytic anemia that has material basis in hemizygous or heterozygous mutation in the GATA1 gene on chromosome Xp11.

Associated genes (2):
- GATAd (GATAd): implicated via orthology, IEA based on GATA1 (Hsa)
- srp (serpent): implicated via orthology, IEA based on GATA1 (Hsa)

Identifier: DOID:0051008
Synonyms: CNSHA9; HAEADA; Hemolytic Anemia due to Elevated Adenosine Deaminase; Hemolytic Anemia due to Elevated Erythrocyte ADA
Parent terms: is a X-linked recessive disease; is a congenital nonspherocytic hemolytic anemia
